Anger
Homo sapiens, Enrichr library PhenGenI Association 2021

Set type: genes mapped to variants associated with a trait
Resource: https://www.ncbi.nlm.nih.gov/gap/phegeni

Genes (45):
C9orf57 CAND1.11 CENPC CHRM3 CLTCL1 CNTNAP2 DAAM2 E2F4P1 EHMT1 FOXO6 HMGB1P40 HSPB1P1 HYI KIT KLF12 LINC00992 LMO1 MIR4785 MPPED2 MRPL40 NDE1P1 NTNG1 PLD5 PRMT3 PRMT6
PROX1-AS1 PTPRF RNA5SP181 RNA5SP45 RNY1P5 ROS1 RPL18P8 RPL31P13 RPL38P3 RPL39P22 RPL7AP56 RPL7L1P4 RPS23P3 STAP1 STK33 TANK TBC1D4 TSC22D2 TSPAN18 ZNF385D
